# glycoprotein transport (GO:0034436)

Organism: Homo sapiens
Source: miEAA, GO Annotations indirect mature

microRNAs (142):
- hsa-let-7a-5p
- hsa-let-7b-5p
- hsa-let-7c-5p
- hsa-let-7d-5p
- hsa-let-7e-5p
- hsa-let-7f-5p
- hsa-let-7g-5p
- hsa-let-7i-5p
- hsa-miR-100-3p
- hsa-miR-106b-5p
- hsa-miR-1237-5p
- hsa-miR-1275
- hsa-miR-1279
- hsa-miR-128-3p
- hsa-miR-129-5p
- hsa-miR-1305
- hsa-miR-1306-5p
- hsa-miR-130b-3p
- hsa-miR-132-3p
- hsa-miR-135a-5p
- hsa-miR-17-5p
- hsa-miR-181a-5p
- hsa-miR-181b-5p
- hsa-miR-181c-5p
- hsa-miR-181d-5p
- hsa-miR-187-5p
- hsa-miR-1908-5p
- hsa-miR-192-3p
- hsa-miR-196a-5p
- hsa-miR-212-3p
- hsa-miR-218-5p
- hsa-miR-221-3p
- hsa-miR-222-3p
- hsa-miR-2355-3p
- hsa-miR-2681-5p
- hsa-miR-3121-5p
- hsa-miR-3152-5p
- hsa-miR-3161
- hsa-miR-3177-5p
- hsa-miR-3180
- hsa-miR-3180-3p
- hsa-miR-3196
- hsa-miR-32-3p
- hsa-miR-32-5p
- hsa-miR-335-5p
- hsa-miR-338-5p
- hsa-miR-371a-5p
- hsa-miR-371b-5p
- hsa-miR-372-5p
- hsa-miR-373-5p
- hsa-miR-376c-3p
- hsa-miR-382-5p
- hsa-miR-3926
- hsa-miR-3927-3p
- hsa-miR-3935
- hsa-miR-3973
- hsa-miR-409-5p
- hsa-miR-4259
- hsa-miR-4280
- hsa-miR-4282
- hsa-miR-4302
- hsa-miR-4312
- hsa-miR-4433a-5p
- hsa-miR-4433b-5p
- hsa-miR-4458
- hsa-miR-4488
- hsa-miR-4500
- hsa-miR-4646-3p
- hsa-miR-4659a-5p
- hsa-miR-4659b-5p
- hsa-miR-4665-5p
- hsa-miR-4686
- hsa-miR-4697-5p
- hsa-miR-4706
- hsa-miR-4749-5p
- hsa-miR-4774-3p
- hsa-miR-4776-3p
- hsa-miR-4799-5p
- hsa-miR-484
- hsa-miR-493-3p
- hsa-miR-495-5p
- hsa-miR-5007-3p
- hsa-miR-5089-3p
- hsa-miR-5189-3p
- hsa-miR-5197-5p
- hsa-miR-520g-3p
- hsa-miR-520h
- hsa-miR-548a-5p
- hsa-miR-548ab
- hsa-miR-548ad-5p
- hsa-miR-548ae-5p
- hsa-miR-548ak
- hsa-miR-548am-5p
- hsa-miR-548ap-5p
- hsa-miR-548aq-5p
- hsa-miR-548ar-5p
- hsa-miR-548as-5p
- hsa-miR-548au-5p
- hsa-miR-548ay-5p
- hsa-miR-548b-5p
- hsa-miR-548bb-5p
- hsa-miR-548c-5p
- hsa-miR-548d-5p
- hsa-miR-548h-5p
- hsa-miR-548i
- hsa-miR-548j-5p
- hsa-miR-548o-5p
- hsa-miR-548s
- hsa-miR-548v
- hsa-miR-548w
- hsa-miR-548y
- hsa-miR-559
- hsa-miR-5590-5p
- hsa-miR-561-3p
- hsa-miR-5680
- hsa-miR-577
- hsa-miR-607
- hsa-miR-6072
- hsa-miR-616-5p
- hsa-miR-630
- hsa-miR-643
- hsa-miR-6507-3p
- hsa-miR-663a
- hsa-miR-664a-3p
- hsa-miR-6751-5p
- hsa-miR-676-3p
- hsa-miR-6787-5p
- hsa-miR-6803-5p
- hsa-miR-6816-5p
- hsa-miR-6818-3p
- hsa-miR-6828-3p
- hsa-miR-6831-5p
- hsa-miR-6846-5p
- hsa-miR-6848-5p
- hsa-miR-6856-3p
- hsa-miR-6891-3p
- hsa-miR-7109-5p
- hsa-miR-767-3p
- hsa-miR-92a-3p
- hsa-miR-92b-3p
- hsa-miR-93-5p
- hsa-miR-98-5p
